microRNA set: DNMT1
Species: Homo sapiens
Database: miEAA, miRTarBase mature

microRNAs (39):
- hsa-let-7c-5p
- hsa-miR-100-5p
- hsa-miR-126-3p
- hsa-miR-1260b
- hsa-miR-1264
- hsa-miR-1343-3p
- hsa-miR-140-5p
- hsa-miR-148a-3p
- hsa-miR-148b-3p
- hsa-miR-149-5p
- hsa-miR-152-3p
- hsa-miR-155-5p
- hsa-miR-17-5p
- hsa-miR-185-5p
- hsa-miR-18a-5p
- hsa-miR-193b-3p
- hsa-miR-19a-3p
- hsa-miR-19b-3p
- hsa-miR-200a-3p
- hsa-miR-200b-3p
- hsa-miR-20a-5p
- hsa-miR-217-5p
- hsa-miR-218-5p
- hsa-miR-26a-5p
- hsa-miR-29a-3p
- hsa-miR-29b-3p
- hsa-miR-301b-3p
- hsa-miR-30a-5p
- hsa-miR-30b-5p
- hsa-miR-30c-5p
- hsa-miR-342-3p
- hsa-miR-377-3p
- hsa-miR-429
- hsa-miR-484
- hsa-miR-548q
- hsa-miR-6782-5p
- hsa-miR-6783-3p
- hsa-miR-877-3p
- hsa-miR-92a-3p
